GO term: tetrapyrrole binding
Species: Gallus gallus
Database: Gene Ontology annotations
Description: Binding to a tetrapyrrole, a compound containing four pyrrole nuclei variously substituted and linked to each other through carbons at the alpha position.
Identifier: GO:0046906
Parent terms: is a binding
Child terms with annotated genes: heme binding (114); cobalamin binding (5)
Aspect: molecular function
Evidence codes: IEA electronic annotation

Genes annotated directly (1):
- ABCB6 (ATP binding cassette subfamily B member 6): enables, IEA

Further genes annotated to more specific terms (118):
- A0A8V0XM97
- A0A8V0ZUL9
- A0A8V1A6M7
- ACKR2 (atypical chemokine receptor 2)
- ADGB (androglobin)
- AMBP (alpha-1-microglobulin/bikunin precursor)
- CAT (catalase)
- CBLIF (cobalamin binding intrinsic factor)
- CBS (cystathionine beta-synthase)
- COX1 (cytochrome c oxidase subunit I)
- CYB5A (cytochrome b5 type A)
- CYB5B (cytochrome b5 type B)
- CYB5D2 (cytochrome b5 domain containing 2)
- CYB5R4 (cytochrome b5 reductase 4)
- CYBA (cytochrome b-245 alpha chain)
- CYCS (cytochrome c, somatic)
- CYGB (cytoglobin)
- CYP11A1 (cytochrome P450 family 11 subfamily A member 1)
- CYP17A1 (cytochrome P450 family 17 subfamily A member 1)
- CYP19A1 (cytochrome P450 family 19 subfamily A member 1)
- CYP1A1 (cytochrome P450, family 1, subfamily A, polypeptide 1)
- CYP1A2 (cytochrome P450, family 1, subfamily A, polypeptide 2)
- CYP1B1 (cytochrome P450 family 1 subfamily B member 1)
- CYP1C1 (cytochrome P450 family 1 subfamily C polypeptide 1)
- CYP20A1 (cytochrome P450 family 20 subfamily A member 1)
- CYP21A1 (cytochrome P450 family 21 subfamily A member 2)
- CYP24A1 (cytochrome P450 family 24 subfamily A member 1)
- CYP26A1 (cytochrome P450 family 26 subfamily A member 1)
- CYP26B1 (cytochrome P450 family 26 subfamily B member 1)
- CYP26C1 (cytochrome P450 family 26 subfamily C member 1)
- CYP27A1 (cytochrome P450 family 27 subfamily A member 1)
- CYP27C1 (cytochrome P450 family 27 subfamily C member 1)
- CYP2AB1 (cytochrome P450, family 2, subfamily AB, polypeptide 1)
- CYP2AB2 (cytochrome P450, family 2, subfamily AB, polypeptide 2)
- CYP2AB3 (cytochrome P450, family 2, subfamily AB, polypeptide 3)
- CYP2AB4 (cytochrome P450, family 2, subfamily AB, polypeptide 4)
- CYP2AB5 (cytochrome P450, family 2, subfamily AB, polypeptide 5)
- CYP2AC1 (cytochrome P450, family 2, subfamily AC, polypeptide 1)
- CYP2AC2 (cytochrome P450, family 2, subfamily AC, polypeptide 2)
- CYP2AC7 (cytochrome P450, family 2, subfamily AC, polypeptide 7)
- CYP2C18 (cytochrome P450 family 2 subfamily C member 18)
- CYP2C18L (cytochrome P450 2C18 like)
- CYP2C23a (cytochrome P450, family 2, subfamily C, polypeptide 23a)
- CYP2C23b (cytochrome P450 family 2 subfamily C member 23b)
- CYP2D6 (cytochrome P450 family 2 subfamily D member 6)
- CYP2J19 (cytochrome P450, family 2, subfamily J, polypeptide 19)
- CYP2J23 (cytochrome P450, family 2, subfamily J, polypeptide 23)
- CYP2R1 (cytochrome P450 family 2 subfamily R member 1)
- CYP2U1 (cytochrome P450 family 2 subfamily U member 1)
- CYP2W1 (cytochrome P450 family 2 subfamily W member 1)
- CYP2W2 (cytochrome P450, family 2, subfamily W, polypeptide 2)
- CYP39A1 (cytochrome P450 family 39 subfamily A member 1)
- CYP3A4 (cytochrome P450 family 3 subfamily A member 4)
- CYP3A5 (cytochrome P450 family 3 subfamily A member 5)
- CYP46A1 (cytochrome P450 family 46 subfamily A member 1)
- CYP4A22 (cytochrome P450 family 4 subfamily A member 22)
- CYP4F11 (cytochrome P450 family 4 subfamily F member 11)
- CYP4V2 (cytochrome P450 family 4 subfamily V member 2)
- CYP51A1 (cytochrome P450 family 51 subfamily A member 1)
- CYP7A1 (cytochrome P450 family 7 subfamily A member 1)
- CYP7B1 (cytochrome P450 family 7 subfamily B member 1)
- DGCR8 (DGCR8, microprocessor complex subunit)
- DUOX1 (dual oxidase 1)
- EIF2AK1 (eukaryotic translation initiation factor 2 alpha kinase 1)
- EPX (eosinophil peroxidase)
- FA2H (fatty acid 2-hydroxylase)
- FLVCR2 (feline leukemia virus subgroup C cellular receptor family member 2)
- GBE (globin E)
- GUCY1A2 (guanylate cyclase 1 soluble subunit alpha 2)
- GUCY1A3 (guanylate cyclase 1 soluble subunit alpha)
- GUCY1B3 (guanylate cyclase 1 soluble subunit beta)
- GUCY1B4 (guanylate cyclase 1, soluble, beta 4)
- HBA1 (hemoglobin subunit alpha 1)
- HBAD (hemoglobin alpha, subunit D)
- HBB
- HBBR (hemoglobin beta, subunit rho)
- HBE (hemoglobin subunit epsilon)
- HBE1 (hemoglobin subunit epsilon 1)
- HBZ (hemoglobin subunit zeta)
- HEBP1 (heme binding protein 1)
- HEBP2 (heme binding protein 2)
- HMOX1 (heme oxygenase 1)
- IDO2 (indoleamine 2,3-dioxygenase 2)
- JAK2 (Janus kinase 2)
- LOC107052850 (heme-binding protein 1-like)
- LOC121106452 (cytochrome P450 2J2-like)
- LPO (lactoperoxidase)
- MB (myoglobin)
- MMAB (metabolism of cobalamin associated B)
- MT-CO1
- MT-CYB
- MTR (5-methyltetrahydrofolate-homocysteine methyltransferase)
- MUT (methylmalonyl-CoA mutase)
- NGB (neuroglobin)
- NOS1 (nitric oxide synthase 1)
- NOS2 (nitric oxide synthase 2)
- NOS3 (nitric oxide synthase 3)
- NOX3 (NADPH oxidase 3)
- NR1D1 (nuclear receptor subfamily 1 group D member 1)
- PCMTD2 (protein-L-isoaspartate (D-aspartate) O-methyltransferase domain containing 2)
- PGRMC1 (progesterone receptor membrane component 1)
- PTGS1 (prostaglandin-endoperoxide synthase 1 (prostaglandin G/H synthase and cyclooxygenase))
- PTGS2 (prostaglandin-endoperoxide synthase 2)
- PXDN (peroxidasin)
- RSAD1 (radical S-adenosyl methionine domain containing 1)
- SDHD (succinate dehydrogenase complex subunit D)
- SLC48A1 (solute carrier family 48 member 1)
- SOUL (SOUL protein)
- SRC (SRC proto-oncogene, non-receptor tyrosine kinase)
- STC2 (stanniocalcin 2)
- STEAP3 (STEAP3 metalloreductase)
- STEAP4 (STEAP4 metalloreductase)
- SUOX (sulfite oxidase)
- TATDN3 (TatD DNase domain containing 3)
- TBXAS1 (thromboxane A synthase 1)
- TCN2 (transcobalamin 2)
- TDO2 (tryptophan 2,3-dioxygenase)
- TPO (thyroid peroxidase)
